Organism: Xenopus laevis
Source: Gene Ontology annotations
Aspect: molecular function
Evidence codes: IEA electronic annotation

Genes annotated directly (1):
- agrn.S (agrin S homeolog): enables, IEA

Further genes annotated to more specific terms (272):
adcyap1.L adcyap1.S adm.L adm.S adm2.L adm2.S admp.L admp.S admp2.L amh.S apln.S artn.L artn.S avp.L avp.S bglap.S bmp10.L bmp10.S bmp15.L bmp2.L bmp2.S bmp3.L bmp3.S bmp4.L bmp4.S
bmp5.L bmp6.L bmp6.S bmp7.2.L bmp7.2.S bmp7.L bmp7.S btc.L btc.S cartpt.L cartptl.L cartptl.S cck.L cck.S ccl20.L ccl4.L ccl5.L cdk5.L cga.L cga.S clcf1.L clcf1.S crh.L crh.S csf1.S
csf3.L csf3.S cxcl10.L cxcl10.S cxcl12.L cxcl12.S cxcl13.L cxcl14.L cxcl2.S cxcl8a.2.L cxcl8a.2.S cxcl8a.L cxcl8a.S cxcl8b.2.L cxcl8b.S dand5.S dhh.L dhh.S epo.L epo.S ereg.L ereg.S fgf1.L fgf1.S fgf10.L
fgf10.S fgf12.L fgf12.S fgf13.L fgf13.S fgf14.L fgf14.S fgf16.L fgf16.S fgf19.L fgf19.S fgf2.L fgf2.S fgf20.L fgf20.S fgf22.L fgf23.2.L fgf23.L fgf23.S fgf3.L fgf4.L fgf4.S fgf5.S fgf6.L fgf6.S
fgf7.L fgf7.S fgf8.L fgf8.S fgf9.L fgf9.S flt3lg.S fshb.L fshb.S gal.2.L gcg.L gdf1.S gdf10.L gdf11.L gdf15.L gdf15.S gdf3.S gdf5.L gdf5.S gdf6.L gdf6.S gdf7.L gdf7.S gdf9.L gdf9.S
gdnf.L gdnf.S gh2.S ghrh.L gip.L gip.S gmfb.L gmfg.S gnrh1.L gnrh2.L gpha2.L gphb5.L grem1.L iappl.S ifnl1.S ifnl2.L ifnl4.L ifnl5.L ifnl9.L igf1.L igf2.L igf2.S igf3.L il10.L il10.S
il11.S il16.L il17bl.S il17c.L il17c.S il17d.S il1b.S il26.L inha.L inhba.L inhba.S inhbb.L inhbb.S inhbc.2.L inhbc.L inhbc.S ins.L ins.S insl3.L insl3.S insl5.L insl5.S lefty1.L lefty1.S lep.L
lep.S lhb.L lif.L mdk.L mdk.S metrnl.L MGC145330.L MGC145330.S mstn.2.S mstn.L mstn.S nampt.L nampt.S ndp.L ndp.S nodal.L nodal.S nodal1.L nodal1.S nodal2.L nodal3.2.L nodal3.L nodal5.2.L nodal5.L nodal6.L
nodal6.S nppa.L nppa.S nppb.L nppb.S nppc.L nppc.S npy.L npy.S nrg4.L ntf4.L nts.L nts.S oxt.L oxt.S pdgfa.L pdgfa.S pdgfb.L pdgfb.S pdgfc.L pdgfc.S pdgfd.S pmch.S pomc.L pomc.S
prl.2.S prl.L prl.S pthlh.L pthlh.S ptn.L ptn.S pyy.S rabep1.L rabep1.S retn.2.L rflb.L rflb.S rln3.L rln3.S spx.L sst.L sst.S stc1.L stc1.S stc2.L stc2.S tgfb1.L tgfb1.S tgfb2.L
tgfb2.S thpo.L thpo.S trh.L trh.S tshb.L tshb.S ucn1.L ucn3.L ucn3.S vegfa.L vegfa.S vegfb.L vegfc.L vegfc.S vegfd.L vgf.L vip.L vip.S wnt6.S xt6l.L xt6l.S

GO term: signaling receptor activator activity
The function of interacting (directly or indirectly) with receptors such that the proportion of receptors in the active form is increased.
Identifier: GO:0030546
Synonyms: signalling receptor activator activity
Parent terms: is a signaling receptor regulator activity; is a molecular function activator activity
Child terms with annotated genes: acetylcholine receptor activator activity (1); receptor ligand activity (271)
